base-excision repair, AP site formation
Saccharomyces cerevisiae S288C, Gene Ontology annotations

The formation of an AP site, a deoxyribose sugar with a missing base, by DNA glycosylase which recognizes an altered base in DNA and catalyzes its hydrolytic removal. This sugar phosphate is the substrate recognized by the AP endonuclease, which cuts the DNA phosphodiester backbone at the 5' side of the altered site to leave a gap which is subsequently repaired.

Identifier: GO:0006285
Parent terms: is a DNA metabolic process; part of base-excision repair
Child terms with annotated genes: base-excision repair, AP site formation via deaminated base removal (1)
Aspect: biological process
Evidence codes: IBA biological aspect of ancestor; IDA direct assay; IEA electronic annotation; IGI genetic interaction; IMP mutant phenotype

Genes annotated directly (4):
- MAG1 (DNA-3-methyladenine glycosylase II): involved in, IGI with APN1 PMID:18043759; IMP PMID:18043759; IBA; IEA
- NTG1 (bifunctional N-glycosylase/AP lyase NTG1): involved in, IDA PMID:9826748; IEA; IBA
- NTG2 (bifunctional N-glycosylase/AP lyase NTG2): involved in, IDA PMID:9826748; IEA; IBA
- OGG1 (8-oxoguanine glycosylase OGG1): involved in, IDA PMID:8643552; IBA; IEA

Further genes annotated to more specific terms (1):
UNG1
